Gene set: Macrocephaly-capillary malformation
Species: Homo sapiens
Database: Enrichr library Rare Diseases AutoRIF ARCHS4 Predictions
Set type: genes associated with a disease
Resource: https://amp.pharm.mssm.edu/geneshot/

Genes (200):
FAM168B DYNC1H1 RAD23B RPTOR SSRP1 TEAD1 HNRNPUL1 ARHGEF12 PTBP1 TRRAP UBA1 AFAP1 SENP3 PRRC2B HUWE1 SMG5 EXOC7 MTA1 NUMA1 SYMPK MYO1C TIMP2 SYDE1 TAF15 ERF
IRAK1 PRPF8 LAMC1 NDST1 TCF20 MTSS2 PKM HECTD4 CAD KLC2 NIBAN2 TRAF7 NSD2 LONP1 GTF3C1 NELFB PRKCSH HTT GBF1 TAOK2 ZFP91 GALNT2 VARS1 GANAB ACTN4
SPTAN1 FBXL19 GPR107 BAG6 MYBBP1A AFF4 MKI67 CHD3 TRIO USP5 NPLOC4 SCAF1 ARHGEF17 ACTN1 NCOR2 GCN1 RP11-958N24.1 GATAD2A HERC2 CNOT12 EEF2 ANKRD52 CIC HDLBP UPF1
SNRNP200 STRN4 DCTN1 PIEZO1 INPPL1 ABL1 UBTF SUPT6H CLUH ATXN7L3 HCFC1 KDM5C PRKDC CANX CLIP2 U2AF2 SRCAP DHX37 AP3D1 UBE3C MCM3AP HNRNPL ZNF664 LRRC59 HNRNPU
POLR2A INTS1 PTPRS EIF3B RANGAP1 MTCL2 POM121 NACC1 ILF3 GNB1 SLC7A1 KHSRP YWHAG BLTP2 LMNB2 UBR4 ARHGAP21 MLLT1 PTMS PIP5K1A AKT1 HDGF DAG1 DVL3 IPO7
SCRIB KIFC1 RNF40 CKAP5 UBFD1 SLC39A7 MTOR MYH9 PHRF1 ACIN1 NFE2L1 SEC16A BCAR1 PLCG1 GTF2I CDC42BPB CHD4 SLC4A2 PANK3 DVL1 KPNB1 PKD1P1 MAP4 MAZ WNK1
CCAR2 AP2B1 GPC1 ZC3H7B TRIM28 CALR FAM168A SRRM2 EIF4G1 ARHGAP35 PLXNA1 ATN1 KIRREL1 CLTC ATXN2L ATP2A2 CARM1 SBF1 TBC1D9B DDB1 UGGT1 SPTBN1 TNPO2 RAI1 SKI
MYOF CENPB FLNA PRPF19 FUBP3 NOMO1 CCND1 PTPA MEGF8 LARP1 NOP9 SREBF2 CTIF HIRA APP PRRC2A YBX1 SEC61A1 TRIP12 INCENP MPRIP FKBP10 ASXL1 LSM14B KIF1C
